transcription from RNA polymerase I promoter (GO:0006360)
Saccharomyces cerevisiae, YeastEnrichr library GO Biological Process 2018

Set type: genes annotated to a Gene Ontology biological process

Genes (37):
- RPC40 (DNA-directed RNA polymerase core subunit RPC40)
- RPB5 (DNA-directed RNA polymerase core subunit RPB5)
- RRN9 (Rrn9p)
- RPB8 (DNA-directed RNA polymerase core subunit RPB8)
- DST1 (transcription elongation factor DST1)
- RPA43 (DNA-directed RNA polymerase I subunit RPA43)
- RPA49 (DNA-directed RNA polymerase I subunit RPA49)
- RPC10 (DNA-directed RNA polymerase core subunit RPC10)
- ISW1 (chromatin-remodeling ATPase ISW1)
- CDC73 (Cdc73p)
- RRN3 (rDNA-binding RNA polymerase I transcriptional factor)
- RRN5 (Rrn5p)
- PAF1 (Paf1p)
- RPB10 (DNA-directed RNA polymerase core subunit RPB10)
- UAF30 (Uaf30p)
- KIN28 (TFIIH complex serine/threonine-protein kinase subunit KIN28)
- REB1 (DNA-binding protein REB1)
- RPA190 (DNA-directed RNA polymerase I core subunit RPA190)
- RRN6 (Rrn6p)
- CHD1 (chromatin-remodeling ATPase CHD1)
- RRN10 (Rrn10p)
- RPC19 (DNA-directed RNA polymerase core subunit RPC19)
- RRN7 (Rrn7p)
- RPA135 (DNA-directed RNA polymerase I core subunit RPA135)
- RPO26 (DNA-directed RNA polymerase core subunit RPO26)
- MOT1 (DNA-binding ATPase)
- TFB1 (TFIIH/NER complex subunit TFB1)
- NSI1 (Nsi1p)
- CTR9 (Ctr9p)
- GTR1 (Rag GTPase GTR1)
- GRC3 (polynucleotide 5'-hydroxyl-kinase)
- RPA34 (DNA-directed RNA polymerase I subunit RPA34)
- TOR1 (phosphatidylinositol kinase-related protein kinase TOR1)
- RPA12 (DNA-directed RNA polymerase I core subunit RPA12)
- RRN11 (Rrn11p)
- RPA14 (DNA-directed RNA polymerase I subunit RPA14)
- SPT15 (TATA-binding protein)
